Set: HEAT
Organism: Homo sapiens
Source: Harmonizome dataset InterPro Predicted Protein Domain Annotations
Set type: protein domain
Association: protein-protein domain associations by sequence similarity to domain signatures
Measurement: association by computational motif search
Link: https://www.ebi.ac.uk/interpro/entry/IPR000357

Genes (13):
- BRAT1 (BRCA1 associated ATM activator 1)
- CKAP5 (cytoskeleton associated protein 5)
- CLASP1 (cytoplasmic linker associated protein 1)
- DNAAF5 (dynein axonemal assembly factor 5)
- HEATR4 (HEAT repeat containing 4)
- IPO5 (importin 5)
- MROH1 (maestro heat like repeat family member 1)
- PPP2R1A (protein phosphatase 2 scaffold subunit Aalpha)
- PPP2R1B (protein phosphatase 2 scaffold subunit Abeta)
- PPP4R1 (protein phosphatase 4 regulatory subunit 1)
- RANBP6 (RAN binding protein 6)
- RPTOR (regulatory associated protein of MTOR complex 1)
- TNPO2 (transportin 2)
